Relations of Homo sapiens KCNJ9 in MSigDB transcription factor motif sets, through Pathway Commons

KCNJ9 has its expression controlled by MEF2A; RFX1; TCF3.